# BIOCARTA_NO2IL12_PATHWAY

Organism: Homo sapiens
Source: MSigDB 2026.2.Hs, BioCarta pathways

NO2-dependent IL 12 Pathway in NK cells. Macrophages and NK cells help provide innate immunity against infection by intracellular parasites and communicate with each other to regulate this process. When stimulated, macrophages secrete the cytokine IL-12 that is essential for activation of the cytotoxic activity of natural killer (NK) cells. IL-12 stimulates this NK cell response through activation of a JAK/STAT signaling pathway. Binding of IL-12 to its receptor on NK cells causes tyrosine phosphorylation and activation of JAK2 and another JAK kinase, Tyk2. Tyk2 in turn phosphorylates the transcription factor STAT4, which can then translocate to the nucleus to activate genes, including the expression of interferon-gamma. IFN-gamma and IL-12 induce the differentiation of TH1 helper T cells that activate macrophages through interferon-gamma. A key modulator of NK cell activation by IL-12 is nitric oxide, NO, produced from arginine by the inducible nitric oxide synthase NOS2. Inactivation of the NOS2 gene in mice impairs the initial innate response to infection, including the activation of NK cells. This phenotype is similar to that of mice lacking interferon-gamma or IL-12 and a similar effect can be produced by inhibiting NOS2 with L-N6-iminoethyl-lysine (L-NIL) during infection, blocking the activation of NK cells by IL-12. NO production does not affect the activation of JAK2 by IL-12, but is required for Tyk2 activity, the downstream activation of STAT-4 and the production of interferon-gamma by NK cells. The role of NO in Tyk2 activation is not yet known, but does not seem to involve change the phosphorylation status of Tyk2. Curiously, activation of T cells by IL-12 does not appear to involved NO production, indicating a distinct mechanism is involved in NK cells. NO also plays a role as a feedback inhibitor of IL-12 production by macrophages, helping to prevent over-activation of the Th1 cells by IL-12. NO appears to make an important contribution to the early innate response to infections before specific immunity is active.

Members (15):
- STAT4 (signal transducer and activator of transcription 4)
- CD2 (CD2 molecule)
- CD247 (CD247 molecule)
- IL12RB2 (interleukin 12 receptor subunit beta 2)
- CD3E (CD3 epsilon subunit of T-cell receptor complex)
- IFNG (interferon gamma)
- JAK2 (Janus kinase 2)
- CD3G (CD3 gamma subunit of T-cell receptor complex)
- CD4 (CD4 molecule)
- NOS2 (nitric oxide synthase 2)
- TYK2 (tyrosine kinase 2)
- CCR5 (C-C motif chemokine receptor 5)
- IL12RB1 (interleukin 12 receptor subunit beta 1)
- CD3D (CD3 delta subunit of T-cell receptor complex)
- CXCR3 (C-X-C motif chemokine receptor 3)
